Set: lysosomal membrane
Species: Homo sapiens
Database: Harmonizome dataset GO Cellular Component Annotations 2023
Description: The lipid bilayer surrounding the lysosome and separating its contents from the cell cytoplasm. (Gene Ontology, GO_0005765)
Link: http://amigo.geneontology.org/amigo/term/GO:0005765
Set type: cellular component
Association: gene-cellular component associations from curated gene annotations
Measurement: association by literature curation

Genes (357):
ABCA13, ABCA2, ABCA5, ABCB6, ABCB9, ABCC10, ABCD1, ABCD4, ABHD6, ACP3, AHNAK, ANKFY1, ANPEP, ANXA2, ANXA6, AP1B1, AP1G1, AP1M1, AP1M2, AP1S1, AP1S2, AP1S3, AP2A1, AP2A2, AP2B1,
AP2M1, AP2S1, AP3B1, AP3D1, AP3M1, AP5B1, ARL8A, ARL8B, ARRB1, ATG16L1, ATP10B, ATP11A, ATP11B, ATP11C, ATP13A2, ATP6AP2, ATP6V0A1, ATP6V0A2, ATP6V0A4, ATP6V0B, ATP6V0C, ATP6V0D1, ATP6V0D2, ATP6V0E1, ATP6V0E2,
ATP6V1A, ATP6V1B2, ATP6V1C1, ATP6V1C2, ATP6V1D, ATP6V1E1, ATP6V1G1, ATP6V1H, ATP8A1, ATRAID, AZU1, B4GALT1, BLOC1S1, BLOC1S2, BORCS5, BORCS6, BORCS7, BORCS8, BRI3, BST2, C3AR1, CD63, CD68, CD74, CDC50A,
CDIP1, CEACAM6, CEACAM8, CFTR, CHMP1A, CHMP1B, CHMP2A, CHMP2B, CHMP3, CHMP4A, CHMP4C, CHMP5, CHMP6, CHMP7, CKAP4, CLCN3, CLCN4, CLCN5, CLCN6, CLCN7, CLEC16A, CLN3, CLN5, CLTA, CLTC,
CLU, CMTM6, COL6A1, CP, CPNE1, CPNE3, CSF3R, CTNS, CTSA, CTSD, CYB561, CYB561A3, CYBRD1, DAB2, DAGLB, DDOST, DEPDC5, DNAJC13, DNAJC5, DPP4, ECE1, EEF1A1, EEF1A2, EGF, ENPEP,
ENPP1, FLCN, FLOT1, FNIP1, FPR1, GAA, GBA1, GDAP2, GLIPR1, GNA11, GNAI1, GNAI3, GNAO1, GNAQ, GNB1, GNB2, GNB4, GOPC, GPLD1, GPR137, GPR137B, GPR137C, GPR143, GRN, HFE,
HGSNAT, HLA-DMA, HLA-DMB, HLA-DOA, HLA-DOB, HLA-DPA1, HLA-DQA1, HLA-DQA2, HLA-DQB2, HLA-DRA, HLA-DRB1, HLA-DRB3, HLA-DRB4, HLA-DRB5, HLA-F, HPS4, HPS6, HSPA8, IFITM1, IFITM2, IFITM3, IRAG2, IRGM, ITFG2, KICS2,
KPTN, KXD1, LAMP1, LAMP2, LAMTOR1, LAMTOR2, LAMTOR3, LAMTOR4, LAMTOR5, LAPTM4A, LAPTM4B, LAPTM5, LDLR, LITAF, LMBRD1, LNPEP, LOC101929989, LPCAT1, LRP1, LRP2, LRRC8A, LRRC8E, LYN, MAGT1, MANBA,
MARCHF1, MCOLN1, MCOLN2, MCOLN3, MEAK7, MFSD12, MFSD8, MGST1, MINAR2, MIOS, MTOR, MYL11, MYO6, MYO7A, NAPG, NCSTN, NDUFC2, NEU3, NFAM1, NKG7, NPC1, NPRL2, NPRL3, NSF, OCA2,
OCLN, OSTM1, P2RX4, PCSK9, PGAP6, PHIP, PI4K2A, PIGR, PIP4P1, PIP4P2, PLA2G4E, PLD1, PLEKHF1, PLEKHM2, PRCP, PSAP, PSEN1, PSEN2, RAB14, RAB2A, RAB37, RAB3D, RAB44, RAB5C, RAB7A,
RAP1B, RDH14, RHEBP1, RILP, RMC1, RNF13, RNF152, RNF167, RNF183, RPTOR, RRAGA, RRAGB, SCARB1, SCARB2, SEC13, SEH1L, SIDT2, SLC11A2, SLC12A4, SLC15A3, SLC15A4, SLC17A5, SLC26A11, SLC29A3, SLC2A6,
SLC2A8, SLC30A2, SLC31A2, SLC35F6, SLC36A1, SLC37A3, SLC38A7, SLC38A9, SLC39A14, SLC39A8, SLC44A2, SLC46A3, SLC48A1, SLC66A1, SLCO4C1, SNAP29, SNAPIN, SPAAR, SPAG9, SPG11, SPHK2, SPNS1, SPPL2A, SPPL2B, SPPL2C,
STARD3, STARD3NL, STK11IP, STOM, STX17, STX7, SURF4, SYNGR1, SZT2, TASL, TCIRG1, TECPR1, TFEB, TLR3, TLR7, TLR8, TLR9, TM4SF5, TM6SF1, TMBIM1, TMEM106B, TMEM150C, TMEM165, TMEM175, TMEM179B,
TMEM192, TMEM63A, TMEM79, TMEM9, TOM1, TPCN1, TPCN2, TRIM23, UBA1, UBA52, UBXN6, VAMP1, VAMP7, VAMP8, VAPA, VASN, VLDLR, VNN1, VPS11, VPS13A, VPS16, VPS18, VPS33A, VPS35, VPS39,
VPS41, VTI1B, WDR24, WDR41, WDR59, WDR81, ZFYVE26
